Organism: Caenorhabditis elegans
Source: WormEnrichr library GO Biological Process GeneRIF Predicted zscore
Set type: genes predicted for the term from their co-expression with genes already linked to it

Genes (200):
afd-1, ajm-1, arrd-25, arrd-4, atf-2, atf-6, B0228.6, B0250.12, bath-9, baz-2, bed-2, bet-2, C05A9.2, C05D9.7, C05E11.3, C06B8.7, C08F1.11, C16H3.3, C17H11.6, C33D9.5, C52B9.8, cam-1, cbp-1, cdc-25.2, cdh-3,
cdh-4, cdh-9, ced-11, ceh-20, ceh-58, ceh-6, cey-1, cfz-2, chd-3, chd-7, chts-1, cls-3, cnt-2, coh-1, col-121, cpg-24, crb-1, cst-1, cutl-2, cutl-28, cwn-1, cwn-2, daf-19, ddr-2, dep-1,
dex-1, dgn-1, dhs-27, din-1, dip-2, dlg-1, dpy-17, dpy-21, dpy-22, dpy-27, dsh-1, dyf-7, ebax-1, EEED8.15, efn-4, egl-27, egl-46, epg-7, eya-1, F10G8.8, F14B4.1, F20C5.6, F33E2.5, F35D2.3, F46H5.4,
F47G4.4, F52G3.1, F53B3.5, F57G12.1, F58H1.5, F59C12.3, faxc-1, fbxc-40, fbxc-51, flcn-1, fmi-1, gei-4, gei-8, gldi-4, gogo-1, grdn-1, ham-2, hbl-1, hlb-1, hmg-1.2, hmg-11, hmp-1, hmr-1, hpk-1, hst-3.2,
ifa-3, igcm-1, igcm-3, igcm-4, ina-1, inso-1, inx-3, jmjd-3.1, K01A2.3, K09F5.6, kal-1, lam-1, lam-3, ldb-1, let-19, let-418, let-526, lgl-1, lin-17, lrch-1, lron-11, M03D4.4, mab-20, madd-2, magi-1,
mec-8, mig-10, mig-13, mig-15, mig-38, miz-1, mnp-1, myrf-2, nab-1, ncam-1, ncx-3, nhr-25, nlr-1, nsy-1, nsy-4, osg-1, pat-9, pbrm-1, pha-4, pkn-1, plx-2, ptp-3, ptrn-1, pxd-1, R03H10.2,
rabr-1, rig-1, rsf-1, sax-3, scd-1, sdn-1, set-16, set-19, skr-21, sma-1, somi-1, sor-1, spc-1, sto-1, sup-12, sup-26, sup-37, syd-2, syd-9, syg-2, T09B4.5, T24B8.3, T26C12.3, ten-1, toca-1,
tol-1, tsp-17, tsp-21, ttx-1, ttyh-1, unc-130, unc-44, unc-5, unc-6, unc-70, unc-73, unc-84, vab-23, vab-3, vav-1, W03G11.4, W04A8.4, Y49A10A.2, Y64G10A.7, zag-1, zfp-1, zig-10, ZK287.1, ZK512.1, ztf-6

Gene list: neuroblast migration (GO:0097402)
